Set: GOBP_AUDITORY_RECEPTOR_CELL_MORPHOGENESIS
Species: Homo sapiens
Database: MSigDB 2026.2.Hs, GO biological process
Description: auditory receptor cell morphogenesis
Exact source: GO:0002093

Members (10):
- TPRN (taperin)
- REST (RE1 silencing transcription factor)
- ANKRD24 (ankyrin repeat domain 24)
- STRC (stereocilin)
- PLS1 (plastin 1)
- PDZD7 (PDZ domain containing 7)
- MYO3B (myosin IIIB)
- WHRN (whirlin)
- SOD1 (superoxide dismutase 1)
- CLRN2 (clarin 2)
